Organism: Drosophila melanogaster
Source: FlyEnrichr library GO Biological Process 2018
Set type: genes annotated to a Gene Ontology biological process

Genes (13):
- Strumpellin
- robo1 (roundabout 1)
- robo2 (roundabout 2)
- FAM21 (Family with sequence similarity 21)
- Sec24CD (Secretory 24CD)
- RhoL (Rho-like)
- Rap1 (Rap1 GTPase)
- sli (slit)
- SWIP (Strumpellin and WASH-interacting protein)
- wash (washout)
- CCDC53 (Coiled-coil domain containing 53)
- Sec23 (Secretory 23)
- eater (eater)

Set: positive regulation of cell adhesion (GO:0045785)
